# Pyridine, 3-[5-(1,3-dithiolan-2-yl)-2-furanyl]-

Organism: Homo sapiens
Source: DSigDB
Evidence: ChEMBL activity

Targets (1):
- CYP2A6 (cytochrome P450 family 2 subfamily A member 6)
